Disease: autosomal recessive intellectual developmental disorder 7
Species: Saccharomyces cerevisiae S288C
Database: Alliance of Genome Resources disease annotations
Description: An autosomal recessive intellectual developmental disorder that has material basis in homozygous mutation in the TUSC3 gene on chromosome 8p22.
Identifier: DOID:0081183
Synonyms: intellectual developmental disorder 22; INTELLECTUAL DISABILITY, AUTOSOMAL RECESSIVE 7; mental retardation, autosomal recessive 22; mental retardation, autosomal recessive 7; MRT22; MRT7
Parent terms: is a autosomal recessive intellectual developmental disorder
Evidence codes: IEA electronic annotation

Associated genes (2):
- OST3 (dolichyl-diphosphooligosaccharide--protein glycotransferase OST3): implicated via orthology, IEA based on TUSC3 (Hsa)
- OST6 (dolichyl-diphosphooligosaccharide--protein glycotransferase): implicated via orthology, IEA based on TUSC3 (Hsa)
